Organism: Homo sapiens
Source: DSigDB
Evidence: kinase inhibitor profiling, GSK panel

Targets (7):
- CDC42BPA (CDC42 binding protein kinase alpha): 9.36% of control activity at 1uM
- MELK (maternal embryonic leucine zipper kinase): 11.85% of control activity at 1uM
- PRKCH (protein kinase C eta): 11.62% of control activity at 1uM
- ROCK1 (Rho associated coiled-coil containing protein kinase 1): 9.45% of control activity at 1uM
- ROCK2 (Rho associated coiled-coil containing protein kinase 2): 7.08% of control activity at 1uM
- RPS6KA1 (ribosomal protein S6 kinase A1): 12.1% of control activity at 1uM
- RPS6KA2 (ribosomal protein S6 kinase A2): 8.64% of control activity at 1uM

Compound: SB-750140
